ZNF491 (zinc finger protein 491)
Homo sapiens, ChEA3 tissue library, hematopoietic

Content: genes co-expressed with the factor in samples of this tissue

Co-expressed genes (300):
RP3-426I6.2, CTD-2313N18.7, SRP68P3, RPL31P53, OR2G6, SLC25A6P3, RP11-368M16.8, RPS12P27, RP4-612C19.2, DBR1, CTC-661I16.2, HSPE1P7, RP11-249L21.4, RP11-81A1.3, PRMT1P1, EIF4BP9, RP11-618I10.3, GARIN5A, CHIAP3, TATDN2P2, RP11-24M17.3, RP11-479A21.1, RP11-193I22.2, PABPC1P10, RPL12P31,
TDRD10, RP11-101P17.14, RPS27P27, ZNF615, RPS19P3, RHOXF1, OR52H1, SRP68P2, FGD1, RP11-341D18.2, SLC35D4, RP11-70F11.2, MOXD1, NTAN1P2, PDZK1P1, SRP68P1, PHEX, PEBP1P2, AC068831.17, VMP1, EIF2AP4, CTD-2318O12.1, RP11-54I5.1, HNRNPA1P58, ARV1,
THAP9, HNRNPDLP2, MRPS27, CHCT1, OR11L1, RP11-586D5.3, RP3-337H4.6, VAV3, ECRG4, RP11-551L14.7, SNX27, AC083875.2, ZNF83, STRBP, HPRT1, USP17L21, RP11-797J4.1, KIF20A, TP53BP1, RP4-533D7.3, TMEM87B, PLEKHG5, ACAD10, POLR1F, UBE2Q2P1,
AC012501.3, PLA2G4A, COL4A3, RP1-172N19.4, POC5, BANF1P4, SLC60A1, MTND4P6, RP11-697N18.1, KRAS, RPL35P6, RP11-69M1.4, CBY1, ZNF391, RP11-173E2.1, QRSL1P1, AIFM1P1, RP11-383J24.2, CCDC102B, RP11-1008M1.1, TLX3, AC074121.4, TRIM66, IFITM8P, HERC4,
CEACAMP10, RP1-206D15.5, CTB-118P15.3, AC140725.7, RP11-790I12.6, OR4A46P, RP11-67H24.1, THAP12P6, YY1P2, OR52M2P, MTND3P10, AC067940.1, FABP5P6, AC007229.3, RP13-977E11.1, ZNF736P6Y, IBA57, DPPA2P1, ANO10, MINDY3, SLC16A2, TERF1P2, CYB5R1, ZCWPW1, RPL7AP7,
CNOT4P1, ZNF708, AC003045.1, HMGN2P22, RP11-468N14.1, TAF9B, RP11-815I9.5, RP11-293K19.1, GTF2F2P2, KIAA0319L, RPLP0P1, RP11-546B8.1, CTD-2555K7.3, CFHR2, ABTB3, AC009303.3, TEKT1, RP11-160C18.4, ELP1, PELI2, GIMD1, RPS7P8, TOR1AIP1, AKR1C3, RP11-288K12.1,
TCEAL9, RP11-332O19.2, STX12, RP1-228P16.1, RPL30P9, RPS3AP41, ZC3H12C, BNIP3P26, RP11-136I14.3, BARD1, KRT25, HOOK1, BNIP3P18, RP11-1394O16.1, GS1-124K5.8, LIPC, OR4F13P, USP17L13, RHOQ, PNMA8B, RPSAP16, KIFBP, CFTR, RP11-214O14.1, TPT1P7,
RWDD4P1, UNC5CL, PSORS1C2, PDZK1, RP11-407N8.4, HSPE1P11, RP11-529G21.3, ALG13, RP11-87N3.6, RARRES2P3, TRAV37, DIRAS3, RP11-209D20.2, CLN8, HNRNPA1P64, FAM218A, RPL23AP76, CIMAP3, RP11-136G2.1, NEIL2, HMGN1P30, RTL8B, RP11-529J17.1, FHP1, NDUFA5P11,
FEM1AP2, SRSF12, KCND3, RSKR, CNOT4, GDF9, RP11-108N13.1, FTH1P25, RPS3AP29, EEF1A1P33, KLK9, RP1-134O19.3, RP11-107F6.4, GUSBP5, AC007679.4, ZNF695, ARSB, CCDC62, SLC16A7, RP11-476B13.2, PNPO, MED23, ACTL6A, RAB21, SLC26A2,
CTD-2278B20.1, OR51J1, RPL7L1P8, APOH, RP11-85L21.5, PDIA5, GREM2, RP11-702H23.2, ENPP7P2, SLC9B1, RP5-1132H15.3, LSG1, PNMA3, NPM1P31, RP11-90K18.1, RANP8, USP32P1, GANC, RP11-448N11.1, RP11-561B11.1, USP17L18, WT1, RP13-177J6.3, CRIPT, HCFC2P1,
LL0XNC01-116E7.1, RPS6KC1, RP1-273G13.2, DOCK3, MAGI2, SPATA18, RPL7L1P10, CHD5, ANKRD46, P2RY14, LHX6, TMLHE, USP45, XPO6, RP11-401L13.4, SRXN1, TERF1P1, LDLRAP1, YTHDF2P1, ATP5F1AP7, PRDM5, RP11-162A12.3, MYH15, SDHCP3, RP11-803B1.2,
LSM12P1, ZKSCAN2, SEC24D, RP1-164L12.1, RP11-170N16.1, RP5-891H21.5, AC079807.1, ZNF221, NUDT19, TMEM196, RASSF9, AKR1D1, RP11-365D23.4, TMEM91, RP11-1082L8.1, ZNF662, CES4A, GPR4, STAU2, LIG4, THUMPD1, RBM4B, MTCO3P42, PRSS29P, RPL32P9
